Organism: Mus musculus
Source: Mouse Genome Informatics, Mammalian Phenotype annotations of single-gene genotypes

Genes whose perturbation gives this phenotype (12):
- Sik3 (SIK family kinase 3): Sik3<tm1Htake>/Sik3<tm1Htake> PMID:22662228
- Tlr4 (toll-like receptor 4): Tlr4<Lps-d>/Tlr4<Lps-d> PMID:17519423
- Tnks (tankyrase, TRF1-interacting ankyrin-related ADP-ribose polymerase): Tnks<Gt(RRC239)Byg>/Tnks<Gt(RRC239)Byg> PMID:19651815
- Adipoq (adiponectin, C1Q and collagen domain containing): Adipoq<tm1Ish>/Adipoq<tm1Ish> PMID:23684624
- Ccl2 (C-C motif chemokine ligand 2): Ccl2<tm1Rol>/Ccl2<tm1Rol> PMID:16691291
- Rln3 (relaxin 3): Rln3<tm1Lex>/Rln3<tm1Lex> PMID:19416196
- Sertad2 (SERTA domain containing 2): Sertad2<Gt(OST98734)Lex>/Sertad2<Gt(OST98734)Lex> PMID:23291629
- Ikbke (inhibitor of kappaB kinase epsilon): Ikbke<tm1Dgen>/Ikbke<tm1Dgen> PMID:21371440
- Itprid2 (ITPR interacting domain containing 2): Itprid2<tm1Sawa>/Itprid2<tm1Sawa> PMID:19156225
- Hint2 (histidine triad nucleotide binding protein 2): Hint2<tm1.1Geno>/Hint2<tm1.1Geno> PMID:22961760
- Ncor2 (nuclear receptor co-repressor 2): Ncor2<tm1Rev>/Ncor2<tm1Rev> PMID:19066220
- Prxl2a (peroxiredoxin like 2A): Prxl2a<tm1(KOMP)Vlcg>/Prxl2a<tm1(KOMP)Vlcg> PMID:26629401

Further genes annotated to more specific terms (18):
- Zeb1 (zinc finger E-box binding homeobox 1)
- Adipor2 (adiponectin receptor 2)
- Cdh13 (cadherin 13)
- Akt1 (Akt serine/threonine kinase 1)
- Pparg (peroxisome proliferator activated receptor gamma)
- Ghr (growth hormone receptor)
- Lmna (lamin A)
- Bbs12 (Bardet-Biedl syndrome 12)
- Cideb (cell death-inducing DNA fragmentation factor, alpha subunit-like effector B)
- Dok1 (docking protein 1)
- Arv1 (ARV1 homolog, fatty acid homeostasis modulator)
- Pde3b (phosphodiesterase 3B, cGMP-inhibited)
- Ccdc92 (coiled-coil domain containing 92)
- Brd2 (bromodomain containing 2)
- Crebbp (CREB binding protein)
- Lrp6 (low density lipoprotein receptor-related protein 6)
- Akr1b7 (aldo-keto reductase family 1, member B7)
- Mark3 (MAP/microtubule affinity regulating kinase 3)

Phenotype: increased adiponectin level
greater level of a protein hormone that regulates glucose homeostasis and metabolism of lipids; it is normally produced by adipose tissue
Identifier: MP:0004892
Parent terms: is a abnormal adiponectin level; is a increased hormone level; is a increased protein level
Child terms with annotated genes: increased circulating adiponectin level (19)
